# Cancer-Associated Thrombosis

Organism: Homo sapiens
Source: Harmonizome dataset DisGeNET Gene-Disease Associations
Set type: disease
Association: gene-disease associations curated from genetic association studies
Measurement: genetic association by data aggregation from genome-wide association and other genetic association studies

Genes (10):
PPL, IL1B, CLEC1B, HMGB1, P4HB, ARSA, CRP, SELP, PDPN, F3

Link: https://www.disgenet.org/browser/0/1/0/C4049381
